Organism: Escherichia coli K-12
Source: Gene Ontology annotations
Aspect: molecular function
Evidence codes: IBA biological aspect of ancestor; IDA direct assay; IEA electronic annotation

Genes annotated directly (1):
- paaH: enables, IDA PMID:20660314; IEA; IBA

GO term: 3-hydroxybutyryl-CoA dehydrogenase activity
Catalysis of the reaction: (S)-3-hydroxybutanoyl-CoA + NADP+ = 3-acetoacetyl-CoA + NADPH + H+.
Identifier: GO:0008691
Parent terms: is a oxidoreductase activity, acting on the CH-OH group of donors, NAD or NADP as acceptor
